tRNA binding
Sus scrofa, Gene Ontology annotations

Binding to a transfer RNA.

Identifier: GO:0000049
Parent terms: is a RNA binding
Child terms with annotated genes: methionyl-initiator methionine tRNA binding (1)
Aspect: molecular function
Evidence codes: IBA biological aspect of ancestor; IEA electronic annotation; ISS sequence or structural similarity

Genes annotated directly (5):
- CTU1 (cytosolic thiouridylase subunit 1): enables, IEA; IBA
- EIF2S3B: contributes to, IBA | enables, IEA
- ELP5 (elongator acetyltransferase complex subunit 5): contributes to, IBA
- LOC100624149 (eukaryotic translation initiation factor 2 subunit 3): contributes to, IBA | enables, IEA
- PTCD1 (pentatricopeptide repeat domain 1): enables, ISS; IBA; IEA

Genes annotated directly: enables, IEA (35):
AIMP1 ALKBH1 CARS1 CTU2 DUS2 EARS2 EEF1A1 EEFSEC EIF2A EIF2S3 EIF5B FARS2 FARSA GTSF1 HSD17B10 IARS1 IARS2 IFIT5 IGHMBP2 METTL1 MRPS27 MTRES1 MTRFR NSUN6 P4HTM
PUS1 RPUSD4 SSB TERT TRMT1 TRMT11 TRMT1L XPO5 XPOT YARS1

Genes annotated directly: enables, IBA (10):
ELP1, LOC100516084, LOC100625890, NEMF, SARS1, SARS2, TRMT10B, TRMT9B, TRNAU1AP, YRDC

Genes annotated directly: enables, IBA; IEA (8):
TYW5, TRMT10A, ALKBH8, DALRD3, TRMT10C, TRNT1, PSTK, SEPSECS
